BARX1 (BARX homeobox 1)
Homo sapiens, GTRD 20.06

Method: at least one ChIP-seq meta-cluster of the factor in the promoter, -1000 to +100 bp from the transcription start site

Bound genes (1396):
GIN1, EXO1, THAP7-AS1, MTX3, PRPF4, HTD2, DPM3, IL4I1, PPIL3, ELP2, WDR74, MARS2, BSCL2, OSTC, CNOT12, SNORD15A, TMEM218, OAZ2, ISOC2, TMEM116, ENC1, QRICH1, TMEM106C, TPI1P2, ENSG00000260342,
MKKS, ATF2, PKIA, SNRPD2, CKAP5, AC020910.5, RRP15, MED31, ENSG00000279257, EMP1, PCK2, RNPEP, BRPF1, AASDH, TMEM134, OPA3, TRAPPC4, SKOR1-AS1, AC092941.1, LINC02363, ENSG00000261067, TIMM22, BLOC1S3, VAMP1, TAF15,
SPRTN, NUP88, PEX12, TOP2A, MRPL54, RNU6-1276P, RPL10, SLC26A2, ENSG00000225521, RNF186-AS1, WASF2, TRIP10, RPL35, ENSG00000279840, FAAP24, PCGF1, GTF3C2, PDE4A, ZNF57, DOHH, OASL, EFHC1, UVSSA, WDR37, GDAP1,
ENSG00000214439, POLR2M, LAMP1, AC005342.1, SIKE1, DDA1, TIPARP, DCP1B, DOLPP1, GON4L, NUP93, RN7SL521P, TJP3, TMEM170A, NDC80, HIVEP1, SAE1, BRF1, PGS1, PLAC8, HARBI1, RGS9BP, TRA2A, POLG-DT, LRPPRC,
AATF, CLPTM1, PROSER1, AC004771.4, RAB5B, TMEM165, ENSG00000258311, AGAP2-AS1, RNU4-2, GAR1, MAP3K7, CFLAR, TAX1BP1, PIF1, ENSG00000245750, EFNA4, PITRM1, HAX1, LZIC, HIST1H3C, ENSG00000258474, MIS18BP1, DNAJC27, INTS10, UBE2D3,
DRC10, FBXL12, ENSG00000279602, EFNA3, TOM1L2, MIRLET7I, FKBP11, KHSRP, DMAP1, MED17, HOXA-AS3, SMARCAD1, FBXO33, AC005759.1, BDNF-AS, ATF5, ENSG00000261002, RSRC1, IFNAR1, STK35, GPR63, BTF3, MCTS1, PRR4, TMA16,
CBX8, COX7A2L, FAM114A2, ZNF684, PSMA2, SAMD4B, COXFA4, CLINT1, ZNF184, KCTD7, STYX, SCAMP1, GNS, DCLRE1A, GARIN5A, NAPRT, NDUFA6, RSL24D1, PSMD7-DT, VPS4B, RPL5, GATAD2A, SNAPC5, AC073263.2, ENSG00000272525,
AC022098.4, BTF3L4, IFT38, TSACC, GNL1, CCDC186, TOMM22, MAP3K8, KIF9, OSBPL11, NDUFA3, AL109614.1, GTF3C2-AS2, RPL27, USP35, RBM15, ENSG00000259164, ZNF823, HGS, MMAB, NCOA3, SIRT4, ZNF106, HNRNPAB, SUPT16H,
ABCF2, PSORS1C1, SCAMP2, NDUFA6-DT, ENSG00000255663, RPS6, MIEF2, OSCAR, METTL16, MXD3, ENSG00000141858, CAGE1, EID1, FAM47E-STBD1, H2AC11, UTP3, RBAK, MEST, TNPO3, LGALS8-AS1, ERCC1, SPNS1, HEXA-AS1, C5orf15, ADIPOR1,
LOC124901405, B9D1, HYAL2, ENSG00000279407, CCDC192, POLR3D, H2BC26, PSMD4, C17orf100, DNAJC27-AS1, NFE2L1-DT, ENSG00000186301, AC025262.1, TYW1B, EIF3F, MPLKIP, UBE2B, DCAF12, ENSG00000268400, CEP120, RNVU1-14, DIAPH1, PHRF1, CHD4, JUP,
UQCRH, RNPS1, H2AZ2-DT, PPP1R13L, SND1, ENSG00000272523, AL020997.2, HIBCH, SRRM2-AS1, AL021878.2, ABCF1, STARD5, AC010319.3, ENSG00000258101, MGAT1, TMEM39B, WBP11, RPP14, ENSG00000275198, EXOC6B, RPN2, RGS5, MINDY2-DT, HNRNPUL2-BSCL2, ABCC10,
INTS13, GART, SUB1, PIGO, BUB1B, FGFR1OP2, TOMM40L, COL17A1, TXK, ATL2, ZBTB3, AC010976.1, RPAIN, EIF3D, ENSG00000229582, RPRD2, DUT, HMGB2, SBDSP1, NOP16, YEATS4, ENSG00000267314, UBE2Z, ZFC3H1, TUT7,
EIF2B5, DCAF15, DNAJC19, MROH8, STIM2-AS1, MIS12, ST3GAL4, ENSG00000231304, CCDC191, H4C8, ERAP1, CEP44, SHC4, ZDHHC17, AC093249.2, LENG8-AS1, ZHX1, TSEN34, ZNF785, CD320, NXN, MIR3678, AIRIM, RPL7P30, RNGTT,
DPH5, LINC00513, ITGAE, MMUT, SLC28A2-AS1, ENSG00000261832, SP1, RABGAP1L, HJURP, SZT2, PRDX1, AL365436.2, SPATA17, CD164, C11orf71, H2AX, ENSG00000237945, SBNO1, LRR1, IQGAP3, GEMIN5, POLR1G, ODAD4, ZSCAN20, ENSG00000277269,
DHX16, PBX3, SHC1, CCDC125, NLK, ZNF398, ARAP1, SECISBP2L, C6orf52, IFT52, ST13, AC093512.1, NUP62, XAB2, MRPL32, MBOAT7, AC092941.2, AL109811.4, CEP89, BANP, VTRNA1-2, TMEM18, RPS8, ACSL1, ZNF446,
MZF1, ENSG00000228274, KCNIP2, CDC20-DT, ITGB8, GHDC, UFD1, B4GALT3, DDIAS, CSNK1G1, H2AC13, PISD, SMIM31, GABPA, H2AC25, MOK, POP1, ENSG00000258568, TEF, MIR4512, RBM27-POU4F3, PIGM, AP001107.3, SIRT6, AAAS,
RBM7, TAMM41, ENSG00000269859, QTRT2, TRAPPC9, HSD17B4, RSPH1-DT, ACP6, FGD5-AS1, MSL2, EIF2B2, HAUS4, PRRG2, DPH5-DT, CCDC124, GPR108, ARHGAP19-SLIT1, SAR1A, MIR320A, HAUS5-DT, PCM1, HMGCS1, INO80C, SPRY4, CDC40,
ZDHHC5, IP6K1, NT5C3A, C15orf40, ZNF786, SGO1, AP2B1, MINDY2, ENSG00000226419, CYRIB, ZNF860, RPL30, CDK12, DDIT4, ATP5PF, AC092068.1, ABHD17B, HELQ, ENSG00000264187, ENSG00000235214, PPP1R37, TARDBP, CKS1B, LOC93429, UNC13D,
ENSG00000228737, RPS3, ZBTB35, SLC30A9, FADS1, TIMM50, PRCC, SPRYD4, VPS39, BRK1, ITFG2, COLGALT1, TXN2, ATF7IP, AC084018.1, ENSG00000261423, MRPL45, DDX46, AC135048.3, ACLY, CHM, NR6A1, SDHA, PABPN1, H2AZ1,
ADAMTSL5, NCAPD3, SNORD12, RPAP3, GSPT1, XPOT, ENSG00000244167, RIC8B, MIA2-AS1, MED18, SYVN1, CDCA8, AC005828.4, POC5, TMX4, EIF5A2, KDM4B, CIT, EIF4A2, RUVBL1, ERH, SGF29, H2BC13, ZDHHC12, DEPDC1B,
SPSB3, HDGF, CASZ1, ENSG00000240790, ENSG00000245322, ENSG00000268364, MAPKBP1, FLAD1, SIRAL1, SPAG5, SLC2A1, DEPDC4, UBOX5, MIR4999, LACTB, ABCA15P, ENSG00000269921, MFSD11, RSU1, SRRT, TDRKH, ATP5F1A, SPECC1, ZWINT, RABIF,
INTS2, TCP11L2, COPG1, SNORD18A, PPP4R3B, PNRC2, HTT, RPUSD4, MAN1B1, AREG, LBR, TARS1, CACTIN, DUS4L, LMAN2L, ENSG00000279048, ENSG00000278144, WEE2-AS1, PPP1R3F, ANKHD1-DT, ERP29, ENSG00000260774, KIF18A, CSNK2B, MAPK7,
ANAPC5, OLMALINC, NPTN, SYNCRIP, SNORA21, LIMA1, CCDC134, PARL, ENSG00000246877, MIR762HG, AC067930.1, GPR19, ZBTB41, COPS5, MIR933, ITFG2-AS1, XRCC2, HSD11B1L, PRELID3BP5, RAB4B, S100PBP, MAF1, CCNL1, NR2C2, ASB16-AS1,
UNC45A, MCM7, AQR, ZNRD2, KPNA2, GFM1, ITPRIP, TTC9C, SNX10-AS1, NOSIP, GINS1, PABIR1, VPS18, PLK1, SMARCAD1-DT, ZNF181, CPSF2, ATP6V0D1-DT, TAF10, MOSPD3, AC015849.2, FKBPL, DDX39B, QNG1, FAU,
LSM4, PET100, ZNF672, SLC27A5, MEMO1, SLC30A5, AC011445.2, ENSG00000258704, NEU1, HASPIN, SPRED2, INKA2, AC016831.1, RABGAP1L-DT, AC134349.1, POLR2H, TMED1, NHLRC3, ENSG00000246560, SMC3, S100A11, THAP2, JPT1, HNRNPUL2, ALCAM,
KLHL20, PRKRIP1, SLC25A42, USP36, CDCA2, SETD1A, CTDSPL2, STIM2, CDC37, H3C7, NUP93-DT, MST1, COA1, BZW1, CEP41, AC006238.1, ABCA7, CLRN3, ENSG00000174840, RPL23AP79, POLE3, BLOC1S1, SNORD16, KIFC1, H4C2,
TTLL13, LOH12CR2, CENPA, BTBD10, CCDC30, MRPS18C, CDKN1A, MTMR12, CLN3, TUBA1B, POC1A, TICRR, PCBP1, EFNA4-EFNA3, ARID4B, CDH17, AC013565.3, PCSK9, PLK3, MVB12A, PDCD4, AK2, ANKHD1, TRAPPC6A, AMN1-AS1,
LOC105373888, ALDH4A1, NDUFB3, SLC39A9, NAA15, MIR4519, CRIPT, CARD8, UBALD2, NUF2, KAZALD1, H2BC11, NUBP2, FAM220A, RPS25, PWWP2A, SLC37A1, WASF1, SYNGR4, ENSG00000252850, ANKRD27, ILF2, GALM, CENPF, AMN1,
ENSG00000279753, RNH1, ENSG00000232788, POLG, KANK1, TANC1, LRRC23, CNEP1R1, MED8, ANGEL1, RAB11B, SCYL2, RPUSD3, AC100778.3, ZBTB22, PRR3, COX6C, UBXN7, NIF3L1, TAGLN2, LOC101928053, RBPJ, ZBTB45, PRH1, MRPL49,
RBMS2, CCDC9, ENSG00000272772, LINC02541, PPP4R3B-DT, DHX34, EWSR1, MRPL27, HNRNPC, LARS2, MTHFD2, ASXL1, ENSG00000264920, NDUFA11, LOC105370921, WHR1, H2BC9, IER2, CEP350, GLUD1P2, NHLRC2, POLR3G, CDIPTOSP, ATP5PO, LRP6,
GRHPR, ZFYVE27, MTF2, ETFBKMT, XPO1, USP30, RBM15-AS1, UTP18, ENSG00000187534, ORMDL1, ZBTB40, ATF3, RFC3, ITGA7, KITLG, STX3, THBS4, SLC50A1, PIGN, ENSG00000262294, ENSG00000267740, OSBPL10, ATOSB, RHBDD3, ENSG00000120709,
AP3B1, RAB11B-AS1, ENSG00000259595, MIR4453HG, TIPRL, HMGB1, ARHGAP19, CCDC25, ATG4C, HSDL2, ALDOA, HYCC2, ARL1, DNM1L, IRF2BP1, HIRIP3, EMC10, ANAPC15, CENPQ, ENSG00000212127, COG3, GCN1, ZNF775, LINC00886, FRAT1,
KPNA6, HBS1L, TNFSF9, MTBP, AL353708.1, MYG1, MFAP3, MCTP2, ZNF48, EIF6, JARID2, TEX2, EIF1, BORCS5, H3C4, RTN4, PARK7, ENSG00000260608, CENPN, TSPAN31, EVI5L, ENSG00000184220, H3C1, AC012358.3, SLX4IP,
PCLAF, THRAP3, STARD4, ANKHD1-EIF4EBP3, LINC01132, ABHD2, PPP2CA, MAP4, MMACHC, ZSWIM4, PCBP1-AS1, PPIP5K2, AKR1A1, ELL3, TYK2, CCDC146, MPV17L2, PPP6R1, HAUS5, FASTKD5, RTRAF, AC133552.5, QPCTL, NARS1, GIPR,
MAGI1, RAD52, PPP3CA, RPL23, PPOX, SCYL3, CLCN3, AC245014.3, ANXA2R, ENSG00000261884, ZNF56P, DCTPP1, TUBGCP6, TMEM143, HTT-AS, INO80E, SMAD7, ENSG00000228782, WWP1, DMXL2, ZNF747, MIRLET7IHG, SOX2-OT, RELCH, AC007029.1,
IKZF4, NCOR1, ZNF584, CDK5, MLKL, CIPC, FLCN, TXNDC12, BZW2, FBXO8, DUS2, SRP54, RSBN1, RN7SL688P, ATP6V0D1, LOC124902108, KAT6B, TMUB2, PEX5, LOC105274304, TMEM160, ENSG00000181222, RRM2, NDC1, SP4,
FAM47E, ACTL6A, DCPH1, KCNIP2-AS1, SNORD84, TMEM79, AC126696.1, WDR43, MRPL1, KCTD21, SFSWAP, MVK, LEKR1, IFRD2, MBLAC2, PMS1, PSPH, PMEL, GRB2, DUSP12, CROCCP2, RMND1, NCK1, SIN3A, SNORD59A,
PMF1, EDC3, COMMD6, HEXA, CRELD1, WDR5B, ARPC5L, FIBP, CDKN2C, RAB3A, CCT6A, FITM2, ZNF444, GIPC1, PRKACA, PIGF, ZNF709, AC009097.4, THUMPD3-AS1, MTMR10, SH2D3C, PRH1-PRR4, IDI1, CDCA5, TAOK3,
RPL7L1P8, GDF9, OS9, KLHL18, MRPL13, E2F6, LOC127814295, ATP5MC3, DCAF7, PHF23, ZNF627, PRKAG1, IWS1, SH3RF2, ELOF1, FKBP2, EXOC8, RGL2, TMEM192, POLM, EXOSC8, VCL, DNM2, PAK4, VMAC,
ANGEL2, BX284668.6, ENSG00000270177, AP1M1, R3HDM2, NIT2, ADK, WDR55, SETD5, PUS1, GRK6, CFAP69, AC011466.1, SON, SUCLG1, FBXL18, CDIPT, NDUFB1, NEK2, GPRC5D-AS1, TPX2, ARRDC4, PSMC3, RAB5IF, SENP1,
ASCC1, NFATC4, SACK1D, TIMM10B, ENSG00000255992, GAR1-DT, METTL4, DDX20, AC012313.9, EHF, MDM4, HECTD1, KDSR, ENSG00000260778, MAN1B1-DT, LAMA3, TPK1, MTARC2, LOC105372430, CEP131, BNIP1, AP1M2, AL137856.1, RPL22L1, NCK1-DT,
PMS2P4, CDKN3, ENSG00000258325, ASTE1, RPL36, AP000781.1, TMEM198B, TSPAN8, AC090360.1, GPATCH2, FBXO15, CENPE, DCP1A, VPS26B, PRR15L, WDR5B-DT, RNF181, CALR, KIF3B, CDC45, UBL5, ALKBH2, DXO, GLRX, ADM,
TIMM21, VTI1A, RBM27, INCENP, ENSG00000249572, CSPP1, BSDC1, ZNF484, LRP4-AS1, ENSG00000272273, PSMD8, ZFPL1, R3HDM2-DT, ZNF514, RNU6-1301P, IK, AC004895.1, CAPZA2, ARHGAP11A, UPP1, SMG5, PSMA4, BLCAP, OGA, ZHX1-C8orf76,
BTN2A1, SPC25, CDKL3, SEH1L, METTL2B, OARD1, RGS16, AC020765.2, SNAP23, TAB1, ENSG00000273654, AC018653.1, A2ML1, FAM227B, NMNAT1, AC012313.7, ENSG00000263020, ENSG00000280161, AP4M1, TBX3, FOXP2, ENSG00000235159, ENSG00000269755, MAVS, CFAP418,
PIK3R3, UBL3, LENG8, DERL2, KHDRBS1, ARMH1, KLHDC10, RBFA, ZDHHC6, AL592166.1, ENSG00000259316, MCCC1, UBE2C, LINC01089, SHARPIN, KLHL26, SMG9, ENSG00000223478, BCL2L14, PSMB10, IGFL2-AS1, ENSG00000280277, EEPD1, LOC107984643, MRPL15,
GIT2, LOC105372480, IER5, MEX3C, TMEM53, L3MBTL2, RBAK-RBAKDN, UGP2, PSMC3IP, HLA-E, NUCKS1, ENSG00000262728, ARL4A, KDM4C, DIAPH1-AS1, RIOK1, NFYA, WWP2, AP000640.1, FBXW7, TXNL4A, Z98752.4, NFATC2IP, SERP1, DHX8,
LOC105369885, AC103952.1, ENSG00000244573, BTN3A1, FUZ, PLSCR4, LGALS8, TBP, ANKMY2, TMEM126A, AF111167.1, PSMD7, C9orf43, CCDC127, PRPF31, DNAH2, ENSG00000257433, RBM6, ALG5, C14orf119, FBXL9P, SLC16A1, GTF2B, ENSG00000261459, ATP5F1B,
ENSG00000258017, NUCLEOLIN, GGPS1, RAD51AP2, TUFT1, UBN2, C19orf38, KANSL3, GTF2H4, EFCAB5, RSPH1, PSME2, ADGRE2, NDUFS3, HNRNPL, ANP32A, USP53, NKAPD1, TMEM208, METTL15, LDLR, CMC2, DDX59, ARMC8, CENPU,
SP2, RNF139, RIDA, HDAC5, ENSG00000256646, AC131235.3, AL592295.4, GAB1, NIFK-AS1, PFKM, CDC20, ENSG00000273345, ARF6, TPCN1, BORA, SNRNP35, NFE2L1, ENSG00000227543, YARS1, TDRKH-AS1, KRT8, MIR638, FGFR4, MRPL24, RPSAP31,
SUGCT, RFX1, ENSG00000260233, UQCRQ, BUB3, TULP3, USPL1, WDCP, DRC3, FAM13B, ARL6IP1, STAG3L4, FLOT1, SLC52A3, VARS2, UGT2B7, AC010201.1, SSBP1, HBP1, POLR3A, AF064860.1, DDX39B-AS1, PTPRK, FUS, TWNK,
SRRM2, PRKCI, MXI1, CCDC15, ENSG00000282682, TRIM37, ITPA, NEAT1, B3GALNT2, ENSG00000261717, MZT1, FOXA3, ZC3H4, MTOR, SPAG7, AGL, HSP90B1, DLGAP5, PLK2, ORC2, ENSG00000260729, MICOS13, AC027307.1, ZNF770, TIAL1,
DNAJC14, UBE2H, SCP2, VAPA, XPNPEP3, POMP, TAF12, ABHD11, CKS2, PHF20, KBTBD4, TMT1B, PPP3CA-DT, RNF31, RPL13A, HIF1AN, DNMBP, ENSG00000239969, SLC4A2, LRP10, ENSG00000158169, YWHAQ, RWDD1, LMO7, ENSA,
GCLC, CYTH2, PDE11A, ENSG00000229766, EME1, NGRN, ENSG00000213594, STX12, PPP1R15A, AL359711.2, CNOT1, SUN1, TEDC1, MRPS15, CLASP1, ENSG00000256164, PPIL2, TGDS, ENSG00000278050, ILF3-DT, ANAPC16, STARD10, RPS29, RAPGEF6, SRSF2,
SPTLC2, C9orf85, MRTFA, DTWD1, TFPT, CDK13, CISD3, ENSG00000229388, PIGO-AS1, NDUFC1, ILF3, SDE2, TMED4, OXSR1, CCT3, PRCP, NOCT, TMEM102, MYCBP2, ACTN4, MRPL43, GPANK1, C12orf60, CDCA7L, MBTD1,
SLC39A6, PRORSD1P, LRRC41, AIFM1, DNMT1, PMF1-BGLAP, ENSG00000171570, MIA2, TMED2, NDUFA2, LINC02889, ATG13, ANKRD24, SCAF1, SLC11A2, ARFIP2, LMBRD1, EIF4G2, ARNT, C18orf32, UBP1, PIH1D2, NASP, AFG1L, TMEM87B,
RNF139-DT, PSMD3, EPB41L5, CDC26, ENSG00000271888, TSSC4, GMNN, ZNF2, RNF123, PSMB1, ARL16, SYMPK, THAP7, CCDC163, LTA4H, KCTD9, BCL6, FBXO16, FXYD5, SH2B3, TUBA1C
